compound eye retinal cell programmed cell death (GO:0046667)
Drosophila melanogaster, FlyEnrichr library GO Biological Process 2018

Set type: genes annotated to a Gene Ontology biological process

Genes (10):
aPKC, arm, Chc, Delta, ec, hid, N, rst, S, shi
